# BRL44408

Organism: Homo sapiens
Source: Probes & Drugs

Targets (5):
- ADRA2B (adrenoceptor alpha 2B): antagonist; biochemical pActivity 5.8
- ADRA2A (adrenoceptor alpha 2A): antagonist; biochemical pActivity 7.7
- RGS12 (regulator of G protein signaling 12): biochemical pActivity 4.35
- MAPT (microtubule associated protein tau): biochemical pActivity 4.5
- ADRA2C (adrenoceptor alpha 2C): antagonist; biochemical pActivity 6.5
